Organism: Mus musculus
Source: CellMarker 2.0
Tissue: Hippocampus
Condition: normal

Marker genes (2):
- Cd163 (CD163 antigen): experiment (PMID 32152116)
- Siglec1 (sialic acid binding Ig-like lectin 1, sialoadhesin): experiment (PMID 32152116)

Cell type: Macrophage, Hippocampus
Cell Ontology: CL:0000235
Papers: CD300f immunoreceptor is associated with major depressive disorder and decreased microglial metabolic fitness. Proceedings of the National Academy of Sciences of the United States of America 2020 (PMID 32152116)
